diencephalon development
Homo sapiens, Harmonizome dataset GO Biological Process Annotations 2015

The process whose specific outcome is the progression of the diencephalon over time, from its formation to the mature structure. The diencephalon is the paired caudal parts of the prosencephalon from which the thalamus, hypothalamus, epithalamus and subthalamus are derived; these regions regulate autonomic, visceral and endocrine function, and process information directed to the cerebral cortex. (Gene Ontology, GO_0021536)

Link: http://amigo.geneontology.org/amigo/term/GO:0021536
Set type: biological process

Genes (2):
WNT1, SEMA5A
